Organism: Homo sapiens
Source: Harmonizome dataset Pathway Commons Protein-Protein Interactions
Set type: interacting protein
Association: protein-protein associations from low-throughput or high-throughput protein-protein interaction data
Measurement: association by data aggregation

Genes (914):
ABCF1, ABCF3, ABR, ACAP2, ACHE, ACOT11, ACTB, ACTL6A, ACTN4, ACTR1A, ACTR2, ADAM10, ADNP, ADRM1, AFG2A, AGK, AHNAK, AICDA, AIDA, AKAP8, AKT1S1, ANAPC1, ANAPC2, ANAPC7, ANKRD11,
ANLN, ANXA1, ANXA11, ANXA2, ANXA3, ANXA4, ANXA5, ANXA6, ANXA7, ANXA9, AP1B1, AP1G1, AP1M2, AP2A1, AP2B1, AP3D1, ARAP1, ARCN1, ARF1, ARF4, ARFIP1, ARGLU1, ARHGAP35, ARHGAP8, ARHGEF1,
ARHGEF10L, ARHGEF2, ARID1A, ARL1, ARL2, ARL6IP1, ARL8A, ASAH1, ASPSCR1, ATG5, ATG7, ATM, ATP6V0C, ATP6V0D1, ATP6V1A, ATP6V1B2, ATP6V1C1, ATP6V1C2, ATP6V1D, ATP6V1E1, ATP6V1G1, ATP6V1H, AURKB, BAZ1A, BAZ1B,
BCAP29, BCAP31, BCAS2, BCCIP, BCLAF1, BET1, BID, BIN1, BLOC1S5, BLOC1S6, BRD2, BRD4, BRD7, BRD8, BTAF1, BUB1, BUB1B, BUB3, BZW1, CAB39, CACYBP, CADPS2, CALR, CANX, CAPG,
CAPZA1, CARD10, CASK, CCDC50, CCNB1, CCND1, CCT2, CCT3, CCT4, CCT5, CCT6A, CCT7, CCT8, CDC16, CDC20, CDC23, CDC27, CDC42, CDC42BPB, CDC5L, CDC73, CDIPT, CDK1, CDK4, CDK5,
CDK9, CDKN2AIP, CENPV, CFL1, CHD1L, CHD3, CHD4, CHD8, CHEK1, CHERP, CHMP1A, CHMP1B, CHMP2A, CHMP5, CHP1, CISD2, CKAP5, CLASP1, CLINT1, CLTA, CLTC, CNN2, CNOT1, CNOT10, CNOT12,
CNOT3, CNPY3, COG3, COG4, COMMD3, COPA, COPB1, COPB2, COPE, COPG1, COPG2, COPS5, COPZ1, CPNE1, CPNE3, CPSF2, CPSF3, CPSF7, CSE1L, CSNK1A1, CSNK2A2, CSTF3, CTNNA1, CTNNB1, CTNND1,
CUL1, CUL3, CWC15, DCTN2, DCTN3, DDB1, DDX17, DDX19A, DDX19B, DDX39A, DDX39B, DDX3X, DDX41, DDX42, DDX47, DDX5, DDX6, DEPDC7, DGKK, DGKQ, DHX15, DIAPH1, DIDO1, DMAP1, DNAJA1,
DNM1L, DNM2, DNMBP, DOCK1, DOCK5, DOCK6, DOCK8, DRG1, DSP, DST, DTYMK, DUSP3, DYNC1H1, DYNC1I2, DYNC1LI1, DYNC1LI2, ECSIT, ECT2, EDC4, EEF1A1, EFTUD2, EHD1, EHD4, EHMT1, EIF1,
EIF1B, EIF2B1, EIF2B2, EIF2B3, EIF2B4, EIF2B5, EIF2S3, EIF3B, EIF3G, EIF3I, EIF4A1, EIF4A2, EIF4A3, EIF4G2, EIF5B, ELAVL1, ELF2, ELMO3, ELP1, ENAH, EPB41L2, EPB41L3, EPHA2, EPPK1, EPS8,
EPS8L2, EPS8L3, ERAL1, ERCC1, ERCC6L, ERGIC1, ERGIC3, ERLIN1, ERLIN2, ETF1, ETV6, EWSR1, EXOC1, EXOC2, EXOC3, EXOC4, EXOC5, EXOC6, EXOC7, EXOC8, EXOSC10, FAF1, FANCD2, FANCI, FASN,
FEN1, FERMT1, FGD4, FHOD1, FLNB, FLOT1, FNBP1L, FRMPD3, FUS, GAA, GAPDH, GATAD2A, GBF1, GCN1, GDI2, GEMIN4, GEMIN6, GIGYF2, GLYR1, GMPS, GNA11, GNAI1, GNAI2, GNAI3, GNAS,
GNB1, GNB3, GOLGB1, GOLIM4, GOLPH3, GOPC, GOSR1, GOSR2, GPRC5A, GPS2, GRB2, GRIPAP1, GSDME, GSK3B, GTF2I, GTF3C2, GTF3C5, GTPBP1, GULP1, HARS1, HAUS7, HBS1L, HCFC1, HDAC1, HDAC2,
HDLBP, HELLS, HEXB, HGS, HIC2, HIP1R, HIRA, HLA-C, HLTF, HNRNPA2B1, HNRNPC, HNRNPF, HNRNPH1, HNRNPK, HNRNPM, HNRNPU, HOOK1, HSP90AA1, HSP90AB1, HSP90B1, HSPA12A, HSPA1B, HSPA5, HSPA6, HSPA8,
HSPB1, HSPD1, HTT, HUWE1, ILF2, ILKAP, INTS1, INTS3, INTS6, INTS8, IPCEF1, IPO5, IPO7, IPO9, IQGAP1, IQGAP2, IQGAP3, IST1, ITPK1, JAK1, KANSL1, KDM1A, KHDRBS1, KIF11, KIF1A,
KIF20B, KIF21A, KIF2A, KIF2C, KIF4A, KIF5B, KIFC1, KLC1, KLC2, KLC4, KNL1, KPNA2, KPNB1, LAMP1, LAS1L, LENG9, LGMN, LGR5, LIMS1, LIN7C, LMNA, LMO7, LRCH4, LRP10, LRRC1,
LRRC40, LRWD1, MACF1, MAD1L1, MAD2L1, MAGEE2, MAP2K3, MAP2K4, MAP2K7, MAP7, MAPK1, MAPK14, MAPK3, MAPK7, MAPK8, MAPK8IP3, MAPKAPK3, MAPRE1, MARK2, MATR3, MCM2, MDN1, MED12, MED12L, MED16,
MED4, MELK, MOSPD2, MPP2, MRE11, MSH2, MSH6, MTA2, MTA3, MTOR, MTREX, MVP, MYBBP1A, MYH9, MYO15B, MYO7B, MYOF, NACC1, NAPG, NAT10, NBN, NCAPD2, NCAPG, NCAPH, NCOR1,
NDC80, NELFB, NF1, NFKB2, NIBAN2, NIPBL, NONO, NPM1, NRAS, NRBP1, NRF1, NRG1, NSF, NSMCE3, NSUN5, NUDC, NUDT21, NUF2, NUP107, NUP155, NUP50, NUP93, ORC2, ORC3, OSBP,
OSBPL10, OXSR1, PAK4, PARP1, PARVA, PARVB, PCBP1, PCBP2, PCNT, PDCD4, PDCD6, PDCD6IP, PDLIM7, PDS5A, PDS5B, PELO, PFKM, PFKP, PGAM5, PHB1, PHB2, PHGDH, PICALM, PIK3C2B, PIK3R1,
PIN1, PITPNA, PITPNB, PKN2, PLA2G4A, PLA2G4B, PLEC, PLEK2, PLEKHA2, PLEKHA5, PLEKHA7, PLEKHF2, PLEKHG3, PLEKHH1, PLIN3, PLK1, PLRG1, PLS1, PNN, POLD1, POLR1C, POLR3D, POLR3E, PPFIA1, PPM1A,
PPM1D, PPP1CA, PPP1CB, PPP1R7, PPP1R9B, PPP2CA, PPP2R1A, PPP4R3A, PPP5C, PRAF2, PRCC, PRKAB1, PRKAG1, PRKAR2A, PRKCD, PRKDC, PRP4K, PRPF19, PRPF3, PRPF6, PRPF8, PSEN1, PSMC1, PSMC2, PSMC3,
PSMC4, PSMC5, PSMC6, PSMD1, PSMD11, PSMD12, PSMD13, PSMD2, PSMD3, PSTPIP2, PTBP1, PTBP2, PTBP3, PTK2, PTP4A1, PTPN1, PUM1, RAB10, RAB11B, RAB13, RAB14, RAB17, RAB18, RAB19, RAB1A,
RAB21, RAB23, RAB2A, RAB33B, RAB35, RAB3GAP1, RAB43, RAB5A, RAB5B, RAB5C, RAB6A, RAB7A, RAB8A, RAB9A, RABAC1, RABEP1, RABL3, RABL6, RAC1, RACGAP1, RACK1, RAD18, RAD50, RAD51, RALA,
RALB, RALY, RAN, RANBP1, RANBP17, RANBP2, RANGAP1, RAP1A, RAP1GDS1, RAP2B, RAPGEF4, RASL11A, RAVER1, RBBP4, RBBP5, RBBP7, RBM17, RBM39, RBM4, RBM45, RBM7, RBMX, RBX1, RCOR1, RFC2,
RFC3, RFC4, RFC5, RFX1, RFX5, RHEB, RHOA, RHOT1, RHOT2, RIF1, RIMS1, RINT1, RMND1, RNF130, RNF17, RNF32-DT, ROCK2, RPL13, RPL22, RPL24, RPL31, RPLP0, RPS13, RPS6KA4, RPS6KA5,
RPS6KB2, RRAS2, RSF1, RSU1, RTCB, RTN3, RUVBL1, RUVBL2, RXRB, SACM1L, SAR1A, SART1, SCAF8, SCAMP1, SCAMP2, SCAMP3, SCARB2, SCFD1, SCFD2, SCP2, SCRIB, SCYL2, SDF4, SEC22B, SEC23A,
SEC24C, SEC31A, SEC61A1, SEC61B, SEH1L, SEL1L, SENP3, SEPTIN10, SEPTIN11, SEPTIN14, SEPTIN2, SEPTIN7, SEPTIN8, SEPTIN9, SETX, SF3A1, SF3A2, SF3A3, SF3B1, SF3B2, SF3B3, SFI1, SFPQ, SFT2D3, SGK3,
SHB, SHC1, SHROOM3, SIGMAR1, SIN3A, SKP1, SLC25A33, SLC30A9, SMAD2, SMAD4, SMARCA5, SMARCAD1, SMARCB1, SMARCC1, SMARCC2, SMARCD1, SMARCE1, SMC1A, SMC2, SMC3, SMC4, SMCHD1, SMN2, SNAP23, SNAPC4,
SNF8, SNPH, SNRNP200, SNRNP40, SNRNP70, SNRPA, SNRPA1, SNRPD1, SNRPD3, SNRPE, SNW1, SNX1, SNX12, SNX13, SNX14, SNX2, SNX3, SNX4, SNX5, SPECC1L, SPEN, SPTAN1, SPTBN1, SREK1, SRP54,
SRP68, SRP72, SRRM1, SRSF1, SRSF4, SRSF7, SSUH2, STAB1, STAG1, STAG2, STAM, STAMBPL1, STARD10, STARD5, STAT1, STAT3, STEAP3, STK24, STOML2, STX12, STX16, STX17, STX18, STX3, STX4,
STX5, STXBP2, STXBP3, SUGT1, SUMO1, SUPT16H, SWAP70, SYK, SYMPK, SYNE2, SYNJ2BP, TAF15, TAF5L, TAGLN2, TANC2, TAP1, TAP2, TARDBP, TBC1D4, TBL1XR1, TCP1, TEC, TFRC, THAP1, THRAP3,
TIAL1, TJP1, TJP2, TLN1, TLN2, TM9SF1, TMED10, TMOD3, TMPO, TNFAIP2, TNFAIP8, TNPO1, TOM1, TP53BP2, TPR, TPX2, TRAP1, TRAPPC3, TRAPPC4, TRIM21, TRIM24, TRIM28, TRIP13, TRMT1L, TRRAP,
TRUB1, TSG101, TUBA1C, TUBA4A, TUBB, TUBB4B, TUBG1, TUBGCP2, TUBGCP3, TUBGCP4, TWF1, TXLNA, TXLNG, U2AF1, U2AF2, U2SURP, UBA5, UBC, UBE2M, UBE2N, UBE2S, UBL4A, UBN1, UCHL3, UCHL5,
UHRF1, ULK3, UMPS, UNC45A, UNC93B1, UPF1, UPF2, URGCP, USE1, USH1C, USO1, USP10, USP24, USP39, USP8, USP9X, VAC14, VAMP3, VAMP7, VAMP8, VAPA, VAPB, VASP, VAV2, VIM,
VIPAS39, VPS16, VPS18, VPS25, VPS26A, VPS28, VPS29, VPS33A, VPS33B, VPS35, VPS36, VPS37B, VPS4A, VPS4B, VPS51, VTA1, VTI1A, WASF2, WASHC2A, WASL, WDR18, WDR33, WRNIP1, XPO4, XPO5,
XPO7, XPOT, XRN2, YEATS4, YLPM1, YWHAE, ZBTB7C, ZC3HC1, ZFPL1, ZFYVE1, ZNF638, ZW10, ZWILCH, ZWINT

Gene list: EIF2D
eukaryotic translation initiation factor 2D. This gene encodes a translation initiation factor involved in the recruitment and delivery of aminoacyl-tRNAs to the P-site of the eukaryotic ribosome in a GTP-independent manner. This gene was previously referred to as ligatin, but is now known to localize to the cytoplasm and localize and function with translation factors. Multiple transcript variants encoding different isoforms have been found for this gene. [provided by RefSeq, Jan 2011] (NCBI Entrez Gene Database, 1939)
Link: http://www.ncbi.nlm.nih.gov/gene/1939
